Organism: Gallus gallus
Source: Gene Ontology annotations
Aspect: molecular function
Evidence codes: IEA electronic annotation

Genes annotated directly (1):
- AGXT2 (alanine--glyoxylate aminotransferase 2): enables, IEA

GO term: (R)-3-amino-2-methylpropionate:pyruvate transaminase activity
Catalysis of the reaction: (R)-3-amino-2-methylpropanoate + pyruvate = 2-methyl-3-oxopropanoate + L-alanine.
Identifier: GO:0047305
Synonyms: (R)-3-amino-2-methylpropanoate aminotransferase activity; (R)-3-amino-2-methylpropanoate transaminase activity; (R)-3-amino-2-methylpropionate transaminase activity; (R)-3-amino-2-methylpropionate-pyruvate aminotransferase activity; (R)-3-amino-2-methylpropionate-pyruvate transaminase activity
Parent terms: is a transaminase activity
